Organism: Danio rerio
Source: Gene Ontology annotations
Aspect: cellular component
Evidence codes: IBA biological aspect of ancestor; IC inferred by curator; IDA direct assay; IEA electronic annotation; ISS sequence or structural similarity

Genes annotated directly (14):
- ccdc39 (coiled-coil domain 39 molecular ruler complex subunit): is active in, IBA | located in, IEA; ISS
- cfap206 (cilia and flagella associated protein 206): is active in, IBA | located in, ISS; IEA
- cfap53 (cilia and flagella associated protein 53): located in, IDA PMID:25504577; IEA
- cfap77 (cilia and flagella associated protein 77): located in, ISS; IEA
- dnaaf1 (dynein axonemal assembly factor 1): is active in, IBA | located in, ISS
- dnai4 (dynein axonemal intermediate chain 4): located in, ISS; IEA
- drc1 (dynein regulatory complex subunit 1 homolog (Chlamydomonas)): is active in, IBA | located in, ISS; IEA
- ift20 (intraflagellar transport 20 homolog (Chlamydomonas)): located in, IDA PMID:18304522
- ift88 (intraflagellar transport 88 homolog): located in, IDA PMID:18304522
- kif17 (kinesin family member 17): located in, IDA PMID:18304522
- odad1 (outer dynein arm docking complex subunit 1): located in, IDA PMID:24067530
- rsph9 (radial spoke head component 9): is active in, IBA | located in, IC PMID:19200523; IDA PMID:27687975; IEA
- ttll3 (tubulin tyrosine ligase-like family, member 3): is active in, IBA | located in, ISS; IEA
- wdr11 (WD repeat domain 11): located in, IDA PMID:29263200; IEA

Genes annotated directly: located in, IEA (44):
b9d2, cfap107, cfap126, cfap161, cfap20, cfap276, cfap300, cfap68, cfap91, cimip2b, cimip2c, clxn, cyb5d1, dnah1, dnah10, dnah12, dnah3, dnah5, dnah5l, dnah6, dnah7, dnah9l, dnai1.1, dnai2b, dnal1,
drc4, drc7, dync2h1, efhc2, eys, lca5, nek8, odad4, pierce1, rsph10b, septin15, septin7b, si:dkey-233k19.3, tekt1, tekt3, tekt4, ttll6, wdpcp, wdr35

Genes annotated directly: is active in, IBA (12):
cfap263, cfap36, dnai7, dnali1, drc2, ift140, ift172, inpp5e, kifap3b, rp1l1a, rp1l1b, spata7

Genes annotated directly: is active in, IBA | located in, IEA (5):
- arl6 (ARF like GTPase 6)
- dync2li1 (dynein, cytoplasmic 2, light intermediate chain 1)
- ift54 (intraflagellar transport 54)
- cfap43 (cilia and flagella associated protein 43)
- rsph4a (radial spoke head component 4A)

Further genes annotated to more specific terms (10):
ropn1l, enkur, efhb, cep162, cfap210, nme7, spag8, ift70, spag16, dnah2

GO term: axoneme
The bundle of microtubules and associated proteins that forms the core of cilia (also called flagella) in eukaryotic cells and is responsible for their movements.
Identifier: GO:0005930
Synonyms: ciliary axoneme; cilium axoneme; flagellar axoneme; flagellum axoneme
Parent terms: is a cellular anatomical structure; part of cytoskeleton; part of ciliary plasm
Child terms with annotated genes: radial spoke (4); axonemal dynein complex (8); axonemal microtubule (17); axonemal doublet microtubule (1); axonemal central apparatus (1)
